Organism: Rattus norvegicus
Source: Rat Genome Database disease ontology annotations
Evidence codes: ISO sequence orthology

Genes annotated directly (1):
- Cdt1 (chromatin licensing and DNA replication factor 1): ISO from OMIM; ISO from ClinVar PMID:16199547

Disease: Meier-Gorlin syndrome 4
A Meier-Gorlin syndrome that has material basis in homozygous or compound heterozygous mutation in the CDT1 gene on chromosome 16q24.
Identifier: DOID:0080515
Synonyms: CDT1-RELATED CONDITION; MGORS4
Parent terms: is a autosomal recessive disease; is a Meier-Gorlin syndrome
